# isopentenyl diphosphate biosynthetic process, mevalonate pathway

Organism: Candida albicans SC5314
Source: Gene Ontology annotations
Aspect: biological process
Evidence codes: IBA biological aspect of ancestor; IEA electronic annotation; IGI genetic interaction; ISS sequence or structural similarity

The chemical reactions and pathways resulting in the formation of isopentenyl diphosphate, via the intermediate mevalonate. This pathway converts acetate, in the form of acetyl-CoA, to isopentenyl diphosphate (IPP), the fundamental unit in isoprenoid biosynthesis, through a series of mevalonate intermediates.

Genes annotated directly (4):
- ERG12 (mevalonate kinase): involved in, IBA
- ERG8 (phosphomevalonate kinase): acts upstream of or within, ISS PMID:11243736 | involved in, IBA
- HMG1 (hydroxymethylglutaryl-CoA reductase (NADPH)): acts upstream of or within, IEA
- MVD (diphosphomevalonate decarboxylase): acts upstream of or within, IGI with SGD:S000005326 PMID:12073030; IEA | involved in, IBA

Identifier: GO:0019287
Synonyms: Ac-MVA pathway; acetate-mevalonate pathway; isopentenyl diphosphate anabolism, mevalonate pathway; isopentenyl diphosphate biosynthetic process via mevalonate; isopentenyl diphosphate formation, mevalonate pathway; isopentenyl diphosphate synthesis, mevalonate pathway
Parent terms: is a acetyl-CoA metabolic process; is a isopentenyl diphosphate biosynthetic process
